Organism: Homo sapiens
Source: ChEA3 tissue library, circulatory
Content: genes co-expressed with the factor in samples of this tissue

Co-expressed genes (300):
CYP2B6 VENTXP4 RP11-52B19.10 PSMD10P2 CH17-60O17.11 IGHVII-44-2D AARD PRAM1 C9orf153 AGXT FAM221B DPYSL5 DEPDC4 AC005281.1 TMPRSS11B AC005752.10 DMC1 PMCHL1 AC074141.3 NYAP2 CCDC27 SPATA21 RP3-499B10.3 HMGN1P10 DCX
RNF223 KCNJ11 BNIP3P28 RP11-809N15.3 AC105339.1 KRTAP9-6 DUSP28 RP11-123C21.2 NLRP11 SLC30A8 SNTG1 NCCRP1 PRORY KCNC2 ADAM5 KIAA1210 OLAH CNGB1 RP11-367E12.4 RD3 TRPM8 BNIPL CTB-167G5.6 GTF2IRD2P1 SIAH3
OR13I1P CEACAM5 SIGLEC11 CCDC162P FRG2 RPL9P18 AC093698.1 AC110926.4 ARL11 RP11-346I3.2 SLC47A2 PMCHL2 DAND5 GOLGA6L1 CALN1 LIN28A DYDC1 PLA2G4B RAET1E EFCAB10 ABCC13 GRTP1 TMEM145 CYP4F3 CTD-2568A17.1
SLC22A11 RP11-473P24.2 ALPP MLANA BSPRY PLEKHD1 CCDC38 PBOV1 ZNG1F SLC15A1 LIX1 BNIP3P37 MROH7-TTC4 HMGB1P8 LURAP1 C16orf89 CRX ACTL11P PCDHA9 ALOX12P2 SNTG2 ALOX15 RPL5P6 ZNF169 RUNDC3A
RPL21P135 CTD-2651B20.4 GVQW1 NRG4 TNFRSF17 TMEM266 VIM2P RPL7P41 MTCO1P25 ATF4P4 CPLX4 CTD-2349B8.1 MYADML XPOTP1 PAX1 PLEKHH1 DNAH3 MFSD1P1 NUCLEOLINP1 RP11-64C12.3 PPP1R14D HSFY1 PIPOX FRG2B RP11-362F19.2
GARIN2 MYT1L CTD-2299E8.1 PLA2G2D RP11-694O4.1 AC111200.2 RP11-146F11.2 OR7E59P CTD-2501B8.1 FTLP10 C16orf54 IZUMO2 RP4-635E18.9 CALM2P2 MAST1 RP11-177B4.1 MAGEA10 FAM3B RP11-11M20.2 RP11-586D19.1 KCNRG TPT1P2 YY1P1 ANKRD30BP2 CDH7
YWHAEP5 GABRB2 MTND5P21 FRMPD1 GRIP1 CDH12 RP11-207F8.1 RPL7AP64 YWHAQP5 ZNF492 PPATP1 PIGFP1 SLC7A10 LRRC37A RTP1 RP11-290P14.2 GDI2P1 RP11-574M7.2 RSPH14 FMO1 RP3-399J4.4 MAS1 RNFT1P2 DNAAF1 RP11-777F6.3
RP11-334A14.2 AC010287.1 HMGN1P35 UGT2B11 FNBP1P1 FOXL2NB CTD-2372A4.1 NIM1K AMER2 MDS2 MRO MTND2P12 SVOP KIF6 NPM1P26 CYP3A43 ZSCAN22 CA6 RP11-113C12.2 CFAP418 RADIL RP4-701O16.5 CYP1A2 HAMP VWA5B1
FGF8 SRPK3 BAG4 ZNF391 TMC4 GABRG3 RPL12P1 ARK2N SLC22A2 RP5-994D16.11 HMGB1P39 CTRC TSPAN10 OR7E126P RP11-153I24.5 TCF23 MIR9-1HG GRIA4 AC010886.2 SLC68A1 ZNF208 MRLN FUT9 MINAR2 MARVELD3
DAQB-143M3.10 HSPB1P1 RP11-570L14.1 CLEC3A RAET1K BCL2L15 MRPS17P1 FAM153CP STAC2 FABP7 FCRL2 CABP4 RP11-382D8.5 PRSS27 WDR97 SPIRE2 LAMC3 C1QTNF2 MTTP GNG4 FLG2 LGALS14 AC005086.2 HNRNPCP1 ANKRD62
NLRP8 PEX5L PSTK RP11-329N22.2 CTB-159G17.3 KICS2 KCNH6 SLC9A4 FRRS1L AZU1 ACP7 TTYH1 CHRNG PHYHD1 RP3-468K18.6 BCORP1 BSND CHGB TMEM191C ANKRD18EP SALL3 RP11-1016B18.1 RNF157 MS4A10 ANKRD45
MYL10 SEZ6 HCAR1 FTH1P20 PLA2G4D DRC12 OLA1P2 CNNM2 CFAP74 SLC5A5 LA16C-3G11.7 SMIM31 SPATA1 RP11-643G16.4 PRXL2C SCN2B LRRIQ3 TMEM41B TPI1P1 NEUROD1 GOLGA6L7 LSM5 SDK2 RHEX ZBTB3

Transcription factor: ZNF716 (zinc finger protein 716)
